Cell type: Arterial cell, Embryo
Species: Mus musculus
Database: CellMarker 2.0
Papers: Single-cell analysis of early progenitor cells that build coronary arteries. Nature 2018 (PMID 29973725)
Tissue: Embryo
Condition: normal

Marker genes (15):
- Acvrl1 (activin A receptor, type II-like 1): reported as Alk1; single-cell sequencing (PMID 29973725)
- Cxcr4 (C-X-C motif chemokine receptor 4): single-cell sequencing (PMID 29973725)
- Dll4 (delta like canonical Notch ligand 4): single-cell sequencing (PMID 29973725)
- Efnb2 (ephrin B2): single-cell sequencing (PMID 29973725)
- Gja4 (gap junction protein, alpha 4): reported as Cx37; single-cell sequencing (PMID 29973725)
- Gja5 (gap junction protein, alpha 5): reported as Cx40; single-cell sequencing (PMID 29973725)
- Hes1 (hes family bHLH transcription factor 1): single-cell sequencing (PMID 29973725)
- Hey1 (hairy/enhancer-of-split related with YRPW motif 1): single-cell sequencing (PMID 29973725)
- Jag2 (jagged 2): single-cell sequencing (PMID 29973725)
- Msx1 (msh homeobox 1): single-cell sequencing (PMID 29973725)
- Notch4 (notch 4): single-cell sequencing (PMID 29973725)
- Sox17 (SRY (sex determining region Y)-box 17): single-cell sequencing (PMID 29973725)
- Tox2 (TOX high mobility group box family member 2): single-cell sequencing (PMID 29973725)
- Unc5b (unc-5 netrin receptor B): single-cell sequencing (PMID 29973725)
- Vegfc (vascular endothelial growth factor C): single-cell sequencing (PMID 29973725)
